neurodevelopmental disorder with thin corpus callosum, hypotonia, and absent language
Drosophila melanogaster, Alliance of Genome Resources disease annotations

An autosomal recessive intellectual developmental disorder characterized by microcephaly, thinning of the corpus callosum, intellectual disability, hypotonia, and spasticity that has material basis in homozygous or compound heterozygous mutation in the EEF1D gene on chromosome 8q24.

Identifier: DOID:0070819
Synonyms: NEDTCHAL
Parent terms: is a autosomal recessive intellectual developmental disorder; is a Muscle Hypotonia; is a language disorder
Evidence codes: IEA electronic annotation

Associated genes (1):
- eEF1delta (eukaryotic translation elongation factor 1 delta): implicated via orthology, IEA based on EEF1D (Hsa)
